Disease: spinocerebellar ataxia 27B
Species: Homo sapiens
Database: Alliance of Genome Resources disease annotations
Description: An autosomal dominant cerebellar ataxia that is characterized by the onset of gait and appendicular ataxia in adulthood, usually around age 55 (range 30 to late eighties) and has material basis in heterozygous GAA(n) trinucleotide repeat expansion in the FGF14 gene on chromosome 13q33.
Identifier: DOID:0061137
Synonyms: SCA27B; spinocerebellar ataxia 27B, late-onset; spinocerebellar ataxia type 27B
Parent terms: is a autosomal dominant cerebellar ataxia
Evidence codes: IAGP association of genotype and phenotype

Associated genes (1):
- FGF14 (fibroblast growth factor 14): implicated, IAGP
